# (S)-2-(5-amino-1-(5-phospho-D-ribosyl)imidazole-4-carboxamido) succinate lyase (fumarate-forming) activity

Organism: Drosophila melanogaster
Source: Gene Ontology annotations
Aspect: molecular function
Evidence codes: IBA biological aspect of ancestor; IEA electronic annotation

Catalysis of the reaction: (S)-2-(5-amino-1-(5-phospho-D-ribosyl)imidazole-4-carboxamido)succinate = fumarate + 5-amino-1-(5-phospho-D-ribosyl)imidazole-4-carboxamide.

Genes annotated directly (1):
- Adsl (Adenylosuccinate lyase): enables, IBA; IEA

Identifier: GO:0070626
Parent terms: is a amidine-lyase activity
